Organism: Homo sapiens
Source: Enrichr library Reactome 2022
Set type: genes taking part in a curated pathway
Resource: https://reactome.org/download-data

Genes (31):
BSG, DLAT, GLO1, GSTZ1, HAGH, LDHA, LDHAL6A, LDHAL6B, LDHB, LDHC, LDHD, MPC1, MPC2, PCDHB16, PDHA1, PDHA2, PDHB, PDHX, PDK2, PDK3, PDK4, PDP2, PDPK1, PDPR, PLPP6,
PPARD, RXRA, SLC16A1, SLC16A3, SLC16A8, VDAC1

Gene set: Pyruvate Metabolism R-HSA-70268
